RBM5 (Homo sapiens): relations recorded in curated interaction databases

RBM5 interacts with APOE (IntAct) [PMID 32814053]; ARFGEF1 (HPRD) [PMID 16189514]; ARGLU1 (IntAct) [PMID 30698747]; ARL8B (BioGRID) [PMID 35844135]; BCL2L1 (IntAct/BioGRID) [PMID 21900206]; BIRC3 (BioGRID) [PMID 30948266]; BTRC (BioGRID) [PMID 33961781]; CALR (IntAct) [PMID 32814053]; CAPZB (BioGRID) [PMID 35271311]; CASK (BioGRID) [PMID 30217970]; CASP8 (IntAct) [PMID 34591642]; CCAR1 (BioGRID) [PMID 33961781]; CCAR2 (BioGRID) [PMID 32152128]; CDC5L (BioGRID) [PMID 29395067]; CELF1 (BioGRID) [PMID 29395067]; CEP43 (IntAct/BioGRID) [PMID 26496610]; CHD3 (BioGRID) [PMID 28977666]; CHD4 (BioGRID) [PMID 28977666]; CIP2A (BioGRID) [PMID 25833693]; CIT (BioGRID) [PMID 31586073]; COPS5 (IntAct/BioGRID) [PMID 21145461]; CREBBP (BioGRID) [PMID 32238831]; CSNK2A2 (BioGRID) [PMID 35271311]; DBT (BioGRID) [PMID 33961781]; DCX (BioGRID) [PMID 30217970].
RBM5 interacts with DDA1 (BioGRID) [PMID 37689310]; DDRGK1 (BioGRID) [PMID 32807901]; DDX17 (BioGRID) [PMID 30217970]; DDX23 (BioGRID) [PMID 34079125]; DHX15 (IntAct/BioGRID) [PMID 22365833, 22569250, 24304693]; DHX8 (BioGRID) [PMID 34079125]; DLST (IntAct) [PMID 32814053]; DOT1L (BioGRID) [PMID 35850772]; ELAVL1 (BioGRID) [PMID 29395067]; EMC2 (IntAct/BioGRID) [PMID 26496610]; ESR1 (IntAct/BioGRID) [PMID 31527615]; ESR2 (BioGRID) [PMID 29509190]; FBXW11 (BioGRID) [PMID 25515538, 33961781]; FHIP1B (IntAct) [PMID 34882091]; FHL2 (BioGRID) [PMID 33961781]; GAPDH (IntAct/BioGRID) [PMID 21900206]; GLDC (BioGRID) [PMID 34244482]; H1-5 (BioGRID) [PMID 33961781]; H2BC20P (IntAct/BioGRID) [PMID 30021884]; H2BC9 (IntAct/BioGRID) [PMID 30021884]; H4C1 (BioGRID) [PMID 30804502]; H4C11 (BioGRID) [PMID 30804502]; H4C12 (BioGRID) [PMID 30804502]; H4C13 (BioGRID) [PMID 30804502]; H4C14 (BioGRID) [PMID 30804502].
RBM5 interacts with H4C15 (BioGRID) [PMID 30804502]; H4C16 (BioGRID) [PMID 30804502]; H4C2 (BioGRID) [PMID 30804502]; H4C3 (BioGRID) [PMID 30804502]; H4C4 (BioGRID) [PMID 30804502]; H4C5 (BioGRID) [PMID 30804502]; H4C6 (BioGRID) [PMID 30804502]; H4C8 (BioGRID) [PMID 30804502]; H4C9 (BioGRID) [PMID 30804502]; HDLBP (BioGRID) [PMID 36244648]; HNRNPA1 (BioGRID) [PMID 34079125]; HNRNPCL2 (BioGRID) [PMID 33961781]; HNRNPL (BioGRID) [PMID 28611215]; HSPD1 (IntAct/BioGRID) [PMID 30021884]; HTT (IntAct) [PMID 32814053]; ILF3 (IntAct/BioGRID) [PMID 22365833]; KDM4D (IntAct/BioGRID) [PMID 24981860]; KIF14 (BioGRID) [PMID 31586073]; KIF19 (BioGRID) [PMID 30217970]; KIF9 (BioGRID) [PMID 30217970]; KLK6 (IntAct) [PMID 32814053]; LIG4 (BioGRID) [PMID 22990118]; LIN28A (IntAct) [PMID 34816099]; LRIF1 (BioGRID/HPRD) [PMID 16169070]; LSM2 (BioGRID) [PMID 29395067].
RBM5 interacts with LSM4 (BioGRID) [PMID 29395067]; LSM8 (IntAct/BioGRID) [PMID 22365833]; MAPT (IntAct) [PMID 35063084]; MARF1 (BioGRID) [PMID 35271311]; MED1 (BioGRID) [PMID 30217970]; MEN1 (BioGRID) [PMID 35850772]; MEOX1 (IntAct/BioGRID) [PMID 26871637]; MEOX2 (BioGRID) [PMID 26871637]; MIRLET7D (BioGRID) [PMID 28431233]; MIRLET7E (BioGRID) [PMID 28431233]; MIRLET7G (BioGRID) [PMID 28431233]; MIRLET7I (BioGRID) [PMID 28431233]; MLYCD (IntAct/BioGRID) [PMID 32296183, 33961781]; MMGT1 (IntAct/BioGRID) [PMID 26496610]; MOV10 (BioGRID) [PMID 22658674]; MYC (BioGRID) [PMID 36424410]; MYO1C (IntAct/BioGRID) [PMID 26496610]; NDEL1 (BioGRID) [PMID 30217970]; NEIL1 (BioGRID) [PMID 33961781]; NEK7 (IntAct) [PMID 32814053]; NFX1 (BioGRID) [PMID 31059266]; NUDT18 (HPRD) [PMID 16189514]; NXF1 (BioGRID) [PMID 22658674, 29395067]; PARD3B (BioGRID) [PMID 30217970]; PARN (BioGRID) [PMID 29395067].
RBM5 interacts with PCM1 (BioGRID) [PMID 30217970]; PDS5A (BioGRID) [PMID 31010829]; PHF19 (BioGRID) [PMID 26186194]; PKP2 (BioGRID) [PMID 30217970]; POMP (IntAct/BioGRID) [PMID 23414517]; PRMT1 (BioGRID) [PMID 34728620]; PRPF19 (IntAct/BioGRID) [PMID 22365833, 22569250, 29395067]; PRPF8 (IntAct/BioGRID) [PMID 22569250]; RAB11A (HPRD) [PMID 16189514]; RAB3A (HPRD) [PMID 11516400]; RAD18 (BioGRID) [PMID 31076518]; RAF1 (BioGRID) [PMID 36244648]; RBM14 (BioGRID) [PMID 30217970]; RBM17 (IntAct/BioGRID) [PMID 28514442, 33961781]; RET (BioGRID) [PMID 30217970]; RIF1 (IntAct) [PMID 16169070]; RNF2 (BioGRID) [PMID 24457600]; RPL14 (BioGRID) [PMID 26186194]; RPL15 (BioGRID) [PMID 33961781]; RPL19 (BioGRID) [PMID 33961781]; RPL3 (BioGRID) [PMID 33961781]; RPS19 (BioGRID) [PMID 33961781]; RPS3 (BioGRID) [PMID 33961781]; RPS8 (BioGRID) [PMID 26186194]; SF1 (IntAct) [PMID 26420826].
RBM5 interacts with SF3A2 (IntAct/BioGRID) [PMID 17332742]; SF3A3 (BioGRID) [PMID 35271311]; SF3B3 (BioGRID) [PMID 35271311]; SHANK3 (IntAct/BioGRID) [PMID 21653829]; SIRT5 (BioGRID) [PMID 33961781]; SLC16A11 (IntAct) [PMID 28666119]; SMG7 (BioGRID) [PMID 29395067]; SNAI1 (BioGRID) [PMID 29331416]; SNRNP200 (BioGRID) [PMID 22569250]; SNRNP40 (BioGRID) [PMID 37689310]; SNRPA1 (BioGRID) [PMID 33961781, 35271311]; SNRPE (IntAct/BioGRID) [PMID 28514442]; SNX27 (BioGRID) [PMID 34315543]; SOX2 (BioGRID) [PMID 34732716]; SRSF4 (BioGRID) [PMID 33961781]; SRSF6 (BioGRID) [PMID 33961781]; SUZ12 (IntAct/BioGRID) [PMID 24457600, 28514442]; TERF2IP (BioGRID) [PMID 34079125]; TGFBR2 (IntAct) [PMID 32814053]; TP53BP1 (IntAct/BioGRID) [PMID 29656893]; TRIM67 (BioGRID) [PMID 36215168]; TXN (IntAct) [PMID 34237247]; U2AF2 (IntAct/BioGRID) [PMID 22569250]; U2SURP (IntAct/BioGRID) [PMID 22365833]; VTN (IntAct/BioGRID) [PMID 28514442].
RBM5 interacts with WBP11 (IntAct/BioGRID) [PMID 22365833]; WDR46 (BioGRID) [PMID 28514442]; WDR77 (IntAct/BioGRID) [PMID 22365833]; XRCC3 (IntAct/BioGRID) [PMID 26496610]; ZDHHC17 (IntAct/BioGRID) [PMID 24705354]; ZRANB1 (BioGRID) [PMID 35944360]; ZRSR2 (IntAct/BioGRID) [PMID 26186194, 28514442, 33961781].